cellular response to radiation (GO:0071478)
Caenorhabditis elegans, WormEnrichr library Coexpression Predicted GO Biological Process 2018

Set type: genes predicted for the term from their co-expression with genes already linked to it

Genes (200):
glr-5, pdfr-1, E02A10.3, snt-3, rab-3, lgc-41, cdka-1, nhr-277, kvs-1, tbc-16, gpa-3, trp-2, lgc-58, cal-8, ser-2, mod-5, twk-44, dop-3, sulp-1, unc-26, dkf-2, T23G4.2, irk-1, AH9.4, npr-27,
unc-17, flp-7, octr-1, gpa-7, avr-14, unc-25, unc-75, rga-6, npr-16, gbb-2, F43C9.2, stg-1, cpx-1, twk-29, snn-1, dyn-1, ceh-17, srh-59, mec-4, marc-5, F10E7.9, npr-26, sta-1, gpc-1, casy-1,
kcnl-2, tbc-8, gnrr-4, ckr-2, glc-3, ubc-21, ptl-1, capa-1, snet-1, glr-3, twk-14, unc-119, eat-4, cpna-4, acr-18, K03A1.4, qui-1, acr-5, acr-12, snt-6, unc-58, acc-4, acr-19, acy-2, ceh-24,
dop-1, npr-4, trk-1, gar-2, tyra-2, flp-18, npr-1, ins-17, jnk-1, lgc-53, ser-4, cha-1, odr-2, rab-37, mps-1, pde-3, nca-2, unc-79, lgc-31, F55C10.5, nlp-14, mapk-15, pag-3, dop-5, npr-17,
twk-17, amt-2, ida-1, ZC266.1, lsm-8, unc-41, cho-1, egl-3, dop-2, lgc-37, scrm-2, mgl-3, klu-2, cab-1, egl-47, ubc-17, ins-18, osm-3, elt-4, flp-12, cwp-5, lgc-10, cpna-5, rgef-1, acr-2,
K11H12.9, unc-2, egl-36, ncs-1, tag-180, lgc-56, cmk-1, twk-40, srh-276, F54C9.7, K09E9.4, daf-38, nlp-1, nlp-7, irk-3, lgc-38, glna-3, ncx-4, sng-1, daf-37, madd-4, npr-24, lron-14, srh-271, lgc-57,
unc-7, nmr-1, pde-1, sod-4, gpa-14, ckk-1, ser-7, snt-4, ser-3, pif-1, twk-43, gpa-2, cat-1, mod-1, lgc-46, flp-1, C09G1.4, snt-5, flp-9, snt-1, rgs-3, nimk-1, flp-22, gpcp-1, flp-21,
npr-18, egl-21, dop-6, unc-47, syd-1, sbt-1, amt-3, cal-2, twk-23, rbf-1, unc-77, twk-30, lite-1, lgc-30, gar-1, sol-1, unc-4, mec-9, ric-4, tyra-3, aex-6, cal-4, mcp-1, rimb-1, snt-7
